microRNA set: extrinsic component of presynaptic membrane (GO:0098888)
Species: Mus musculus
Database: miEAA, GO Annotations indirect mature

microRNAs (26):
- mmu-miR-1264-3p
- mmu-miR-129-5p
- mmu-miR-136-5p
- mmu-miR-149-5p
- mmu-miR-17-5p
- mmu-miR-19a-3p
- mmu-miR-19b-3p
- mmu-miR-24-3p
- mmu-miR-26a-5p
- mmu-miR-297a-5p
- mmu-miR-297b-5p
- mmu-miR-297c-5p
- mmu-miR-3069-5p
- mmu-miR-340-5p
- mmu-miR-362-5p
- mmu-miR-425-5p
- mmu-miR-466d-5p
- mmu-miR-466i-5p
- mmu-miR-466k
- mmu-miR-466l-5p
- mmu-miR-494-3p
- mmu-miR-5134-5p
- mmu-miR-686
- mmu-miR-758-3p
- mmu-miR-881-3p
- mmu-miR-9-5p
